Set: NCIH596
Species: Homo sapiens
Database: Harmonizome dataset CCLE Cell Line Gene Mutation Profiles
Description: Human lung adenosquamous carcinoma cell line; derived in 1983 from a tumor mass in the chest wall of a patient with adenosquamous carcinoma of the lung. (BRENDA Tissue and Enzyme Source Ontology, BTO_0002209)
Set type: cell line
Association: gene-cell line associations by mutation of gene in cell line
Measurement: gene mutation by hybrid capture sequencing

Genes (101):
ACACA, ADAM17, ADAM28, AFF1, AKAP12, ALPK2, ALPK3, BIRC6, BLM, BMPR1A, BRIP1, BRSK2, CACNB2, CAMK1, CAMK2A, CBFB, CEP43, CLTCL1, CSF1R, CTBP2, CXCL12, DNAH8, EIF2AK4, EIF4E, EIF4G1,
ERCC5, ETV1, FBN2, FGFR3, FLI1, FLT1, FN1, GPHN, GRIA3, GUCY2C, HDAC8, HECW1, HNF1A, HSP90AA1, ILK, INSR, ITGB1, ITPR2, JAZF1, LRP1, LRP1B, LTK, LZTR1, MAF, MAML3,
MAP3K1, MAP3K14, MAPK8, MARK1, MET, MSH2, NCAM1, NEK3, NPM1, NR1H2, NSD1, NUP214, PAX3, PDE4DIP, PGR, PIK3C2G, PIK3CA, PPP3R1, PRKAA2, PRKCG, PRKDC, PRKG1, PSEN1, RAPGEF2, RB1,
RBL1, RBPJ, RECQL4, RPN1, RUNX1T1, SH3GL1, SMAD7, SOX2, SRPK3, STAT6, STK31, TACC3, TEC, TGFB2, TLK1, TMEM123, TNRC6B, TOP1, TP53, TP63, TPR, TRADD, TRIM33, TRPS1, USP6,
VEGFC
